Organism: Arabidopsis thaliana
Source: Gene Ontology annotations
Aspect: biological process
Evidence codes: IMP mutant phenotype

Genes annotated directly (1):
- ABCA9 (ABC2 homolog 11): acts upstream of or within, IMP PMID:23269834

GO term: positive regulation of triglyceride biosynthetic process
Any process that increases the rate, frequency, or extent of triglyceride biosynthesis. Triglyceride biosynthesis is the collection of chemical reactions and pathways resulting in the formation of triglyceride, any triester of glycerol.
Identifier: GO:0010867
Synonyms: positive regulation of triacylglycerol biosynthetic process
Parent terms: is a regulation of triglyceride biosynthetic process; is a positive regulation of lipid biosynthetic process; is a positive regulation of triglyceride metabolic process
Regulates: positively regulates triglyceride biosynthetic process
